atypical hemolytic-uremic syndrome
Danio rerio, Alliance of Genome Resources disease annotations

A complement deficiency that is characterized by mechanical hemolytic anemia, thrombocytopenia, and renal dysfunction.

Identifier: DOID:0080301
Synonyms: atypical hemolytic-uremic syndromes; FAMILIAL ATYPICAL HEMOLYTIC-UREMIC SYNDROME; Nonenteropathic HUS; Non Shiga Like Toxin Associated HUS; Non Stx Hus
Parent terms: is a hemolytic-uremic syndrome; is a complement deficiency
Evidence codes: IEA electronic annotation

Associated genes (18):
- cfi (complement factor I): implicated via orthology, IEA based on CFI (Hsa)
- thbd (thrombomodulin): implicated via orthology, IEA based on THBD (Hsa)
- adamts13 (ADAM metallopeptidase with thrombospondin type 1 motif, 13): marker via orthology, IEA based on ADAMTS13 (Hsa)
- c3a.4 (complement C3a, tandem duplicate 4): implicated via orthology, IEA based on C3 (Hsa)
- cfh (complement factor H): marker via orthology, IEA based on CFH (Hsa) | implicated via orthology, IEA based on CFH (Hsa); IEA based on CFH (Hsa), Cfh (Mmu), Cfh (Rno)
- c3b.1 (complement C3b, tandem duplicate 1): implicated via orthology, IEA based on C3 (Hsa)
- c3a.1 (complement C3a, tandem duplicate 1): implicated via orthology, IEA based on C3 (Hsa)
- im:7151449 (im:7151449): implicated via orthology, IEA based on CD46 (Hsa)
- c3a.2 (complement C3a, tandem duplicate 2): implicated via orthology, IEA based on C3 (Hsa)
- c3a.3 (complement C3a, tandem duplicate 3): implicated via orthology, IEA based on C3 (Hsa)
- cfhl2 (complement factor H like 2): marker via orthology, IEA based on CFH (Hsa) | implicated via orthology, IEA based on CFH (Hsa), CFHR1 (Hsa); IEA based on CFH (Hsa), CFHR1 (Hsa), Cfh (Mmu), Cfh (Rno)
- cfhl1 (complement factor H like 1): implicated via orthology, IEA based on CFH (Hsa), Cfh (Mmu), Cfh (Rno); IEA based on CFH (Hsa) | marker via orthology, IEA based on CFH (Hsa)
- cfbl (complement factor b, like): implicated via orthology, IEA based on CFB (Hsa)
- c3b.2 (complement C3b, tandem duplicate 2): implicated via orthology, IEA based on C3 (Hsa)
- bfb (complement component bfb): implicated via orthology, IEA based on CFB (Hsa)
- cfb (complement factor B): implicated via orthology, IEA based on CFB (Hsa)
- cfhl5 (complement factor H like 5): implicated via orthology, IEA based on CFHR1 (Hsa), CFHR3 (Hsa); IEA based on CFHR1 (Hsa)
- c3a.6 (complement C3a, tandem duplicate 6): implicated via orthology, IEA based on C3 (Hsa)
